microRNA set: demethylase activity (GO:0032451)
Species: Mus musculus
Database: miEAA, GO Annotations indirect mature

microRNAs (19):
mmu-miR-706, mmu-miR-421-3p, mmu-miR-10a-5p, mmu-miR-431-5p, mmu-miR-339-5p, mmu-miR-876-5p, mmu-miR-298-5p, mmu-miR-10b-5p, mmu-miR-1264-3p, mmu-miR-709, mmu-miR-669e-5p, mmu-miR-425-5p, mmu-miR-320-3p, mmu-miR-505-3p, mmu-miR-1898, mmu-miR-694, mmu-miR-363-5p, mmu-miR-1199-5p, mmu-miR-335-3p
